# spermatogenic failure 23

Organism: Rattus norvegicus
Source: Rat Genome Database disease ontology annotations
Evidence codes: ISO sequence orthology

A spermatogenic failure that is characterized by autosomal recessive inheritance of nonobstructive azoospermia that has material basis in mutation in the TEX14 gene on chromosome 17q23.

Genes annotated directly (1):
- Tex14 (testis expressed 14, intercellular bridge forming factor): ISO from OMIM; ISO from ClinVar PMID:25741868

Identifier: DOID:0070181
Synonyms: SPGF23; TEX14-RELATED CONDITION
Parent terms: is a autosomal recessive disease; is a spermatogenic failure; is a azoospermia
